microRNA set: tumor necrosis factor-mediated signaling pathway (GO:0033209)
Species: Homo sapiens
Database: miEAA, GO Annotations indirect mature

microRNAs (671):
hsa-let-7b-5p, hsa-let-7c-5p, hsa-let-7e-5p, hsa-miR-1-3p, hsa-miR-100-3p, hsa-miR-100-5p, hsa-miR-101-3p, hsa-miR-106a-5p, hsa-miR-106b-5p, hsa-miR-10b-5p, hsa-miR-1179, hsa-miR-1180-5p, hsa-miR-1183, hsa-miR-1207-5p, hsa-miR-122-5p, hsa-miR-1225-3p, hsa-miR-1226-3p, hsa-miR-1228-3p, hsa-miR-1233-3p, hsa-miR-1233-5p, hsa-miR-1236-3p, hsa-miR-1238-5p, hsa-miR-124-3p, hsa-miR-1247-3p, hsa-miR-1249-5p,
hsa-miR-1251-3p, hsa-miR-1253, hsa-miR-1255a, hsa-miR-1255b-5p, hsa-miR-125a-5p, hsa-miR-125b-1-3p, hsa-miR-125b-5p, hsa-miR-126-3p, hsa-miR-126-5p, hsa-miR-1261, hsa-miR-1264, hsa-miR-1275, hsa-miR-1277-5p, hsa-miR-128-3p, hsa-miR-1285-3p, hsa-miR-1289, hsa-miR-129-5p, hsa-miR-1293, hsa-miR-1295b-3p, hsa-miR-1295b-5p, hsa-miR-1296-3p, hsa-miR-1303, hsa-miR-1304-3p, hsa-miR-1304-5p, hsa-miR-1307-3p,
hsa-miR-130a-3p, hsa-miR-1343-5p, hsa-miR-135a-5p, hsa-miR-135b-5p, hsa-miR-136-3p, hsa-miR-137-3p, hsa-miR-140-5p, hsa-miR-142-5p, hsa-miR-143-3p, hsa-miR-143-5p, hsa-miR-145-5p, hsa-miR-1468-3p, hsa-miR-146a-3p, hsa-miR-146a-5p, hsa-miR-146b-5p, hsa-miR-148a-3p, hsa-miR-148a-5p, hsa-miR-149-3p, hsa-miR-150-3p, hsa-miR-150-5p, hsa-miR-151a-3p, hsa-miR-151a-5p, hsa-miR-1538, hsa-miR-155-3p, hsa-miR-155-5p,
hsa-miR-15a-3p, hsa-miR-15a-5p, hsa-miR-16-5p, hsa-miR-17-3p, hsa-miR-17-5p, hsa-miR-181b-5p, hsa-miR-182-5p, hsa-miR-1827, hsa-miR-183-5p, hsa-miR-185-5p, hsa-miR-186-5p, hsa-miR-187-3p, hsa-miR-18a-3p, hsa-miR-18a-5p, hsa-miR-1909-3p, hsa-miR-190a-3p, hsa-miR-1910-3p, hsa-miR-1912-3p, hsa-miR-1915-3p, hsa-miR-192-5p, hsa-miR-193a-3p, hsa-miR-193b-3p, hsa-miR-193b-5p, hsa-miR-194-3p, hsa-miR-195-5p,
hsa-miR-196a-3p, hsa-miR-196a-5p, hsa-miR-197-3p, hsa-miR-1972, hsa-miR-1976, hsa-miR-199a-5p, hsa-miR-19a-3p, hsa-miR-19b-3p, hsa-miR-200a-3p, hsa-miR-200b-3p, hsa-miR-200c-3p, hsa-miR-200c-5p, hsa-miR-203a-3p, hsa-miR-203b-3p, hsa-miR-204-5p, hsa-miR-205-5p, hsa-miR-20a-5p, hsa-miR-21-5p, hsa-miR-2110, hsa-miR-2115-5p, hsa-miR-214-3p, hsa-miR-214-5p, hsa-miR-215-5p, hsa-miR-216a-3p, hsa-miR-216a-5p,
hsa-miR-217-5p, hsa-miR-218-5p, hsa-miR-221-3p, hsa-miR-222-3p, hsa-miR-223-3p, hsa-miR-223-5p, hsa-miR-2276-3p, hsa-miR-2276-5p, hsa-miR-23a-3p, hsa-miR-23a-5p, hsa-miR-23b-3p, hsa-miR-23b-5p, hsa-miR-24-3p, hsa-miR-2467-3p, hsa-miR-2467-5p, hsa-miR-25-3p, hsa-miR-26a-1-3p, hsa-miR-26a-5p, hsa-miR-26b-5p, hsa-miR-27a-3p, hsa-miR-28-3p, hsa-miR-28-5p, hsa-miR-296-3p, hsa-miR-297, hsa-miR-299-3p,
hsa-miR-29a-3p, hsa-miR-29a-5p, hsa-miR-29b-3p, hsa-miR-29c-3p, hsa-miR-300, hsa-miR-301a-5p, hsa-miR-301b-5p, hsa-miR-302a-5p, hsa-miR-302c-5p, hsa-miR-3065-5p, hsa-miR-30a-5p, hsa-miR-30b-5p, hsa-miR-30c-2-3p, hsa-miR-30c-5p, hsa-miR-30d-5p, hsa-miR-30e-3p, hsa-miR-30e-5p, hsa-miR-31-3p, hsa-miR-31-5p, hsa-miR-3116, hsa-miR-3120-3p, hsa-miR-3121-3p, hsa-miR-3123, hsa-miR-3124-3p, hsa-miR-3125,
hsa-miR-3134, hsa-miR-3135b, hsa-miR-3143, hsa-miR-3144-5p, hsa-miR-3150a-3p, hsa-miR-3150a-5p, hsa-miR-3150b-5p, hsa-miR-3152-5p, hsa-miR-3154, hsa-miR-3160-3p, hsa-miR-3160-5p, hsa-miR-3161, hsa-miR-3162-3p, hsa-miR-3163, hsa-miR-3165, hsa-miR-3175, hsa-miR-3178, hsa-miR-3179, hsa-miR-3188, hsa-miR-3191-3p, hsa-miR-3191-5p, hsa-miR-3194-3p, hsa-miR-32-5p, hsa-miR-3202, hsa-miR-320a-3p,
hsa-miR-320e, hsa-miR-324-3p, hsa-miR-324-5p, hsa-miR-329-3p, hsa-miR-330-3p, hsa-miR-335-5p, hsa-miR-338-3p, hsa-miR-339-5p, hsa-miR-340-5p, hsa-miR-34a-5p, hsa-miR-3529-3p, hsa-miR-3606-3p, hsa-miR-361-3p, hsa-miR-3613-3p, hsa-miR-3614-5p, hsa-miR-3616-3p, hsa-miR-3619-5p, hsa-miR-362-3p, hsa-miR-3622a-3p, hsa-miR-3622b-3p, hsa-miR-363-5p, hsa-miR-3652, hsa-miR-3665, hsa-miR-3667-3p, hsa-miR-3671,
hsa-miR-3679-3p, hsa-miR-3680-3p, hsa-miR-3681-3p, hsa-miR-3689d, hsa-miR-3690, hsa-miR-3691-5p, hsa-miR-370-3p, hsa-miR-3714, hsa-miR-371a-5p, hsa-miR-373-3p, hsa-miR-374a-5p, hsa-miR-375-3p, hsa-miR-376b-5p, hsa-miR-376c-5p, hsa-miR-377-3p, hsa-miR-377-5p, hsa-miR-378a-3p, hsa-miR-378a-5p, hsa-miR-381-3p, hsa-miR-382-3p, hsa-miR-383-5p, hsa-miR-3909, hsa-miR-3911, hsa-miR-3916, hsa-miR-3919,
hsa-miR-3920, hsa-miR-3921, hsa-miR-3922-5p, hsa-miR-3924, hsa-miR-3927-5p, hsa-miR-3929, hsa-miR-3940-3p, hsa-miR-3941, hsa-miR-3975, hsa-miR-3976, hsa-miR-410-3p, hsa-miR-412-3p, hsa-miR-421, hsa-miR-423-3p, hsa-miR-424-3p, hsa-miR-4254, hsa-miR-4257, hsa-miR-4266, hsa-miR-4267, hsa-miR-4271, hsa-miR-4275, hsa-miR-4276, hsa-miR-4279, hsa-miR-4284, hsa-miR-4286,
hsa-miR-4291, hsa-miR-4300, hsa-miR-4302, hsa-miR-4306, hsa-miR-4318, hsa-miR-4328, hsa-miR-4423-5p, hsa-miR-4430, hsa-miR-4433a-3p, hsa-miR-4434, hsa-miR-4436a, hsa-miR-4455, hsa-miR-4457, hsa-miR-4469, hsa-miR-4477a, hsa-miR-4478, hsa-miR-4480, hsa-miR-4481, hsa-miR-4483, hsa-miR-4487, hsa-miR-4503, hsa-miR-4505, hsa-miR-450a-5p, hsa-miR-450b-5p, hsa-miR-4510,
hsa-miR-4514, hsa-miR-4516, hsa-miR-4519, hsa-miR-451a, hsa-miR-451b, hsa-miR-452-5p, hsa-miR-4525, hsa-miR-4528, hsa-miR-4530, hsa-miR-4531, hsa-miR-4533, hsa-miR-4534, hsa-miR-4536-5p, hsa-miR-4537, hsa-miR-454-3p, hsa-miR-455-3p, hsa-miR-4638-5p, hsa-miR-4639-3p, hsa-miR-4644, hsa-miR-4649-3p, hsa-miR-4650-5p, hsa-miR-4651, hsa-miR-4653-5p, hsa-miR-4665-5p, hsa-miR-4682,
hsa-miR-4692, hsa-miR-4693-5p, hsa-miR-4694-5p, hsa-miR-4695-5p, hsa-miR-4697-3p, hsa-miR-4707-3p, hsa-miR-4711-3p, hsa-miR-4714-3p, hsa-miR-4714-5p, hsa-miR-4717-5p, hsa-miR-4722-3p, hsa-miR-4722-5p, hsa-miR-4723-5p, hsa-miR-4725-3p, hsa-miR-4728-5p, hsa-miR-4729, hsa-miR-4731-5p, hsa-miR-4733-3p, hsa-miR-4736, hsa-miR-4745-3p, hsa-miR-4745-5p, hsa-miR-4747-5p, hsa-miR-4750-3p, hsa-miR-4752, hsa-miR-4753-5p,
hsa-miR-4758-5p, hsa-miR-4763-3p, hsa-miR-4763-5p, hsa-miR-4766-5p, hsa-miR-4768-3p, hsa-miR-4774-3p, hsa-miR-4774-5p, hsa-miR-4775, hsa-miR-4777-3p, hsa-miR-4778-3p, hsa-miR-4779, hsa-miR-4781-3p, hsa-miR-4786-3p, hsa-miR-4789-3p, hsa-miR-4793-5p, hsa-miR-4795-3p, hsa-miR-4795-5p, hsa-miR-4797-5p, hsa-miR-483-5p, hsa-miR-485-5p, hsa-miR-491-5p, hsa-miR-496, hsa-miR-497-5p, hsa-miR-498-5p, hsa-miR-5000-3p,
hsa-miR-5001-3p, hsa-miR-5003-5p, hsa-miR-5008-5p, hsa-miR-5009-3p, hsa-miR-500a-3p, hsa-miR-500a-5p, hsa-miR-501-5p, hsa-miR-5010-5p, hsa-miR-5011-5p, hsa-miR-502-5p, hsa-miR-503-5p, hsa-miR-504-3p, hsa-miR-504-5p, hsa-miR-505-3p, hsa-miR-505-5p, hsa-miR-507, hsa-miR-5088-3p, hsa-miR-5089-5p, hsa-miR-511-3p, hsa-miR-513a-3p, hsa-miR-513b-3p, hsa-miR-513c-3p, hsa-miR-517a-3p, hsa-miR-517c-3p, hsa-miR-5187-5p,
hsa-miR-518a-5p, hsa-miR-518c-3p, hsa-miR-5193, hsa-miR-5196-3p, hsa-miR-5196-5p, hsa-miR-5197-3p, hsa-miR-5197-5p, hsa-miR-520a-5p, hsa-miR-525-5p, hsa-miR-527, hsa-miR-542-3p, hsa-miR-548a-5p, hsa-miR-548aa, hsa-miR-548ab, hsa-miR-548ad-3p, hsa-miR-548ad-5p, hsa-miR-548ae-5p, hsa-miR-548aj-5p, hsa-miR-548ak, hsa-miR-548am-5p, hsa-miR-548ap-3p, hsa-miR-548ap-5p, hsa-miR-548aq-5p, hsa-miR-548ar-5p, hsa-miR-548as-3p,
hsa-miR-548as-5p, hsa-miR-548au-5p, hsa-miR-548av-3p, hsa-miR-548av-5p, hsa-miR-548aw, hsa-miR-548ay-5p, hsa-miR-548b-5p, hsa-miR-548bb-5p, hsa-miR-548c-3p, hsa-miR-548c-5p, hsa-miR-548d-5p, hsa-miR-548e-5p, hsa-miR-548f-5p, hsa-miR-548g-3p, hsa-miR-548g-5p, hsa-miR-548h-5p, hsa-miR-548i, hsa-miR-548j-3p, hsa-miR-548j-5p, hsa-miR-548k, hsa-miR-548l, hsa-miR-548o-5p, hsa-miR-548t-3p, hsa-miR-548w, hsa-miR-548x-5p,
hsa-miR-548y, hsa-miR-550a-3p, hsa-miR-552-5p, hsa-miR-557, hsa-miR-5571-5p, hsa-miR-558, hsa-miR-5584-3p, hsa-miR-5587-3p, hsa-miR-559, hsa-miR-5590-3p, hsa-miR-5591-5p, hsa-miR-561-5p, hsa-miR-567, hsa-miR-568, hsa-miR-5690, hsa-miR-5692a, hsa-miR-5693, hsa-miR-5696, hsa-miR-5698, hsa-miR-5702, hsa-miR-5703, hsa-miR-5704, hsa-miR-574-5p, hsa-miR-576-3p, hsa-miR-5787,
hsa-miR-580-3p, hsa-miR-590-3p, hsa-miR-590-5p, hsa-miR-591, hsa-miR-592, hsa-miR-599, hsa-miR-603, hsa-miR-605-3p, hsa-miR-605-5p, hsa-miR-6069, hsa-miR-6072, hsa-miR-6077, hsa-miR-6079, hsa-miR-608, hsa-miR-6081, hsa-miR-6083, hsa-miR-6086, hsa-miR-612, hsa-miR-6127, hsa-miR-6129, hsa-miR-6130, hsa-miR-6131, hsa-miR-6133, hsa-miR-6134, hsa-miR-615-3p,
hsa-miR-6165, hsa-miR-619-3p, hsa-miR-619-5p, hsa-miR-621, hsa-miR-622, hsa-miR-625-5p, hsa-miR-627-5p, hsa-miR-633, hsa-miR-638, hsa-miR-642a-5p, hsa-miR-642b-5p, hsa-miR-645, hsa-miR-6499-3p, hsa-miR-6500-3p, hsa-miR-6501-5p, hsa-miR-6506-5p, hsa-miR-6507-5p, hsa-miR-6511a-3p, hsa-miR-6511a-5p, hsa-miR-6511b-3p, hsa-miR-6512-3p, hsa-miR-6514-3p, hsa-miR-6515-3p, hsa-miR-6516-5p, hsa-miR-652-3p,
hsa-miR-653-5p, hsa-miR-654-3p, hsa-miR-660-3p, hsa-miR-662, hsa-miR-663a, hsa-miR-665, hsa-miR-670-5p, hsa-miR-671-5p, hsa-miR-6720-5p, hsa-miR-6722-3p, hsa-miR-6726-5p, hsa-miR-6727-3p, hsa-miR-6731-5p, hsa-miR-6733-3p, hsa-miR-6734-3p, hsa-miR-6740-3p, hsa-miR-6741-3p, hsa-miR-6744-5p, hsa-miR-6745, hsa-miR-6746-5p, hsa-miR-6747-3p, hsa-miR-6748-5p, hsa-miR-6749-3p, hsa-miR-6751-5p, hsa-miR-6752-3p,
hsa-miR-6752-5p, hsa-miR-6753-5p, hsa-miR-6754-3p, hsa-miR-6756-5p, hsa-miR-6757-5p, hsa-miR-676-5p, hsa-miR-6760-5p, hsa-miR-6763-5p, hsa-miR-6764-5p, hsa-miR-6765-5p, hsa-miR-6766-5p, hsa-miR-6769a-5p, hsa-miR-6769b-5p, hsa-miR-6770-5p, hsa-miR-6777-3p, hsa-miR-6778-3p, hsa-miR-6778-5p, hsa-miR-6780b-5p, hsa-miR-6785-5p, hsa-miR-6791-3p, hsa-miR-6792-5p, hsa-miR-6796-3p, hsa-miR-6797-5p, hsa-miR-6799-5p, hsa-miR-6803-5p,
hsa-miR-6805-5p, hsa-miR-6807-3p, hsa-miR-6807-5p, hsa-miR-6808-5p, hsa-miR-6818-5p, hsa-miR-6825-5p, hsa-miR-6828-5p, hsa-miR-6829-3p, hsa-miR-6832-3p, hsa-miR-6835-5p, hsa-miR-6836-3p, hsa-miR-6842-3p, hsa-miR-6842-5p, hsa-miR-6846-5p, hsa-miR-6848-5p, hsa-miR-6849-3p, hsa-miR-6851-3p, hsa-miR-6851-5p, hsa-miR-6852-3p, hsa-miR-6859-5p, hsa-miR-6866-5p, hsa-miR-6867-5p, hsa-miR-6868-3p, hsa-miR-6869-5p, hsa-miR-6870-3p,
hsa-miR-6870-5p, hsa-miR-6875-3p, hsa-miR-6878-5p, hsa-miR-6880-5p, hsa-miR-6882-5p, hsa-miR-6883-3p, hsa-miR-6883-5p, hsa-miR-6884-3p, hsa-miR-6884-5p, hsa-miR-6886-3p, hsa-miR-6890-3p, hsa-miR-6891-3p, hsa-miR-6892-3p, hsa-miR-6893-3p, hsa-miR-6893-5p, hsa-miR-6894-3p, hsa-miR-6894-5p, hsa-miR-7-5p, hsa-miR-711, hsa-miR-7110-5p, hsa-miR-7111-5p, hsa-miR-7112-3p, hsa-miR-7112-5p, hsa-miR-7113-5p, hsa-miR-7114-3p,
hsa-miR-7150, hsa-miR-7154-3p, hsa-miR-7158-3p, hsa-miR-7160-5p, hsa-miR-7162-3p, hsa-miR-744-3p, hsa-miR-744-5p, hsa-miR-7515, hsa-miR-761, hsa-miR-765, hsa-miR-766-5p, hsa-miR-769-5p, hsa-miR-7847-3p, hsa-miR-7851-3p, hsa-miR-8054, hsa-miR-8056, hsa-miR-8057, hsa-miR-8065, hsa-miR-8071, hsa-miR-8082, hsa-miR-8085, hsa-miR-8485, hsa-miR-877-3p, hsa-miR-877-5p, hsa-miR-889-5p,
hsa-miR-891a-5p, hsa-miR-892a, hsa-miR-892b, hsa-miR-9-5p, hsa-miR-920, hsa-miR-922, hsa-miR-924, hsa-miR-92a-1-5p, hsa-miR-92a-2-5p, hsa-miR-92a-3p, hsa-miR-92b-3p, hsa-miR-93-5p, hsa-miR-935, hsa-miR-937-5p, hsa-miR-939-5p, hsa-miR-940, hsa-miR-942-5p, hsa-miR-96-3p, hsa-miR-96-5p, hsa-miR-98-5p, hsa-miR-99a-5p
